# ZFP42-19618472

Organism: Mus musculus
Source: Enrichr library ESCAPE
Set type: gene sets from embryonic stem cell studies: binding targets, perturbation responses, interactions and screen hits
Resource: http://www.maayanlab.net/ESCAPE/

Up-regulated or higher (148):
- Nfia (nuclear factor I/A)
- Cd99 (CD99 antigen)
- 1110018F16Rik (RIKEN cDNA 1110018F16 gene)
- Ptx3 (pentraxin related gene)
- Hs6st2 (heparan sulfate 6-O-sulfotransferase 2)
- Tpm2 (tropomyosin 2, beta)
- Fzd2 (frizzled class receptor 2)
- Dep1 (diabetic embryopathy 1)
- Tox3 (TOX high mobility group box family member 3)
- Pycard (PYD and CARD domain containing)
- Vamp5 (vesicle-associated membrane protein 5)
- Fosl2 (fos-like antigen 2)
- Rufy3 (RUN and FYVE domain containing 3)
- Flrt3 (fibronectin leucine rich transmembrane protein 3)
- Ccnt2 (cyclin T2)
- Mmp14 (matrix metallopeptidase 14 (membrane-inserted))
- Runx1t1 (RUNX1 translocation partner 1)
- Pax6 (paired box 6)
- Krt8 (keratin 8)
- Stim1 (stromal interaction molecule 1)
- Tgfb2 (transforming growth factor, beta 2)
- Etaa1 (Ewing tumor-associated antigen 1)
- Klhl23 (kelch-like 23)
- Septin4 (septin 4)
- Stub1 (STIP1 homology and U-Box containing protein 1)
- 2510022D24Rik (RIKEN cDNA 2510022D24 gene)
- Cldn7 (claudin 7)
- Alcam (activated leukocyte cell adhesion molecule)
- Irak1 (interleukin-1 receptor-associated kinase 1)
- Lrrk1 (leucine-rich repeat kinase 1)
- Miip (migration and invasion inhibitory protein)
- Spaca6 (sperm acrosome associated 6)
- Wt1 (WT1 transcription factor)
- Tagln (transgelin)
- A130019P10Rik (RIKEN cDNA A130019P10 gene)
- Tmcc3 (transmembrane and coiled coil domains 3)
- Lrrfip1 (leucine rich repeat (in FLII) interacting protein 1)
- Ppfia4 (protein tyrosine phosphatase, receptor type, f polypeptide (PTPRF), interacting protein (liprin), alpha 4)
- Kcnj15 (potassium inwardly-rectifying channel, subfamily J, member 15)
- Mcoln3 (mucolipin 3)
- Zeb2 (zinc finger E-box binding homeobox 2)
- Ccn4 (cellular communication network factor 4)
- Epha4 (Eph receptor A4)
- Lpcat1 (lysophosphatidylcholine acyltransferase 1)
- Edn1 (endothelin 1)
- Prdx2 (peroxiredoxin 2)
- Sema3e (sema domain, immunoglobulin domain (Ig), short basic domain, secreted, (semaphorin) 3E)
- Marcks (myristoylated alanine rich protein kinase C substrate)
- Matn3 (matrilin 3)
- Cdkn2b (cyclin dependent kinase inhibitor 2B)
- Shroom3 (shroom family member 3)
- Cav1 (caveolin 1, caveolae protein)
- Mbd2 (methyl-CpG binding domain protein 2)
- Ets1 (Ets proto-oncogene 1, transcription factor)
- Fxyd6 (FXYD domain-containing ion transport regulator 6)
- Lgals7 (lectin, galactose binding, soluble 7)
- Grin2b (glutamate receptor, ionotropic, NMDA2B (epsilon 2))
- Castor2 (cytosolic arginine sensor for mTORC1 subunit 2)
- Sos1 (SOS Ras/Rac guanine nucleotide exchange factor 1)
- Bdnf (brain derived neurotrophic factor)
- Kmt2e (lysine (K)-specific methyltransferase 2E)
- Gulp1 (GULP, engulfment adaptor PTB domain containing 1)
- Ifi202b (interferon activated gene 202B)
- Dcaf8l (DDB1 and CUL4 associated factor 8 like)
- Bnipl (BCL2/adenovirus E1B 19kD interacting protein like)
- Endod1 (endonuclease domain containing 1)
- Clcn5 (chloride channel, voltage-sensitive 5)
- Kcnh8 (potassium voltage-gated channel, subfamily H (eag-related), member 8)
- Adamts5 (ADAM metallopeptidase with thrombospondin type 1 motif 5)
- Pdgfb (platelet derived growth factor subunit B)
- Grip1 (glutamate receptor interacting protein 1)
- Tgfb1i1 (transforming growth factor beta 1 induced transcript 1)
- Actc1 (actin, alpha, cardiac muscle 1)
- Pea15a (proliferation and apoptosis adaptor protein 15A)
- Arl4c (ADP-ribosylation factor-like 4C)
- Lpp (LIM domain containing preferred translocation partner in lipoma)
- Prss23 (serine protease 23)
- Hpca (hippocalcin)
- Vav1 (vav guanine nucleotide exchange factor 1)
- Thbs1 (thrombospondin 1)
- Tnfrsf12a (tumor necrosis factor receptor superfamily, member 12a)
- Trib2 (tribbles pseudokinase 2)
- Tmem130 (transmembrane protein 130)
- Twist1 (twist basic helix-loop-helix transcription factor 1)
- Igf2bp3 (insulin-like growth factor 2 mRNA binding protein 3)
- Wdfy1 (WD repeat and FYVE domain containing 1)
- Klhl30 (kelch-like 30)
- Birc6 (baculoviral IAP repeat-containing 6)
- Col8a1 (collagen, type VIII, alpha 1)
- Lrrc39 (leucine rich repeat containing 39)
- Pou2f3 (POU domain, class 2, transcription factor 3)
- Frmd4b (FERM domain containing 4B)
- Rprd2 (regulation of nuclear pre-mRNA domain containing 2)
- C78516 (expressed sequence C78516)
- Evl (Ena-vasodilator stimulated phosphoprotein)
- Chid1 (chitinase domain containing 1)
- Ccnd2 (cyclin D2)
- Selenon (selenoprotein N)
- Egfr (epidermal growth factor receptor)
- Cryab (crystallin, alpha B)
- Rbck1 (RanBP-type and C3HC4-type zinc finger containing 1)
- Dxz4 (Dxz4 macrosatellite)
- Cstf1 (cleavage stimulation factor, 3' pre-RNA, subunit 1)
- Arap3 (ArfGAP with RhoGAP domain, ankyrin repeat and PH domain 3)
- Ccl25 (C-C motif chemokine ligand 25)
- Serpine1 (serine (or cysteine) peptidase inhibitor, clade E, member 1)
- Hpcal4 (hippocalcin-like 4)
- 3830408C21Rik (RIKEN cDNA 3830408C21 gene)
- 2210409D07Rik (RIKEN cDNA 2210409D07 gene)
- Sgms2 (sphingomyelin synthase 2)
- Xist (inactive X specific transcripts)
- Onecut1 (one cut domain, family member 1)
- 1600012P17Rik (RIKEN cDNA 1600012P17 gene)
- C030043A13Rik (RIKEN cDNA C030043A13 gene)
- Col1a2 (collagen, type I, alpha 2)
- Gbp2b (guanylate binding protein 2b)
- Col1a1 (collagen, type I, alpha 1)
- Atg16l1 (autophagy related 16 like 1)
- Ptgs2 (prostaglandin-endoperoxide synthase 2)
- Mknk2 (MAP kinase-interacting serine/threonine kinase 2)
- Zfp942 (zinc finger protein 942)
- Kansl1l (KAT8 regulatory NSL complex subunit 1-like)
- 4930578I07Rik (RIKEN cDNA 4930578I07 gene)
- Nfkb2 (nuclear factor of kappa light polypeptide gene enhancer in B cells 2, p49/p100)
- Lin7b (lin-7 homolog B, crumbs cell polarity complex component)
- Spata24 (spermatogenesis associated 24)
- 4833419O12Rik (RIKEN cDNA 4833419O12 gene)
- Maf (MAF bZIP transcription factor)
- Or1x2 (olfactory receptor family 1 subfamily X member 2)
- Tgfbi (transforming growth factor, beta induced)
- Gap43 (growth associated protein 43)
- Obsl1 (obscurin-like 1)
- Cnn1 (calponin 1)
- 1700010I14Rik (RIKEN cDNA 1700010I14 gene)
- Ankdd1b (ankyrin repeat and death domain containing 1B)
- Slc35b4 (solute carrier family 35, member B4)
- Ppm1m (protein phosphatase 1M)
- Zfhx3 (zinc finger homeobox 3)
- Sox4 (SRY (sex determining region Y)-box 4)
- Tlcd3a (TLC domain containing 3A)
- Raf1 (Raf1 proto-oncogene, serine/threonine kinase)
- Nox4 (NADPH oxidase 4)
- Cd44 (CD44 antigen)
- Gbp2 (guanylate binding protein 2)
- Sox11 (SRY (sex determining region Y)-box 11)
- Wdr19 (WD repeat domain 19)
- Acta1 (actin alpha 1, skeletal muscle)
- P3h4 (prolyl 3-hydroxylase family member 4 (non-enzymatic))

Down-regulated or lower (102):
- Cd151 (CD151 antigen)
- Slc6a1 (solute carrier family 6 (neurotransmitter transporter, GABA), member 1)
- Sp110 (Sp110 nuclear body protein)
- AU017962 (expressed sequence AU017962)
- Hmx3 (H6 homeobox 3)
- Mllt6 (myeloid/lymphoid or mixed-lineage leukemia; translocated to, 6)
- 4733401D01Rik (RIKEN cDNA 4733401D01 gene)
- BC021891
- 2310075M01Rik (RIKEN cDNA 2310075M01 gene)
- D9Mgi9 (DNA Segment, Chr 9, Mouse Genome Informatics 9)
- 4921504P13Rik (RIKEN cDNA 4921504P13 gene)
- Eif1a (eukaryotic translation initiation factor 1A)
- Agbl3 (ATP/GTP binding protein-like 3)
- Dgcr6 (DiGeorge syndrome critical region gene 6)
- Tcaf1 (TRPM8 channel-associated factor 1)
- Slc52a2 (solute carrier protein 52, member 2)
- Mdm2 (MDM2 proto-oncogene)
- Ccer1 (coiled-coil glutamate-rich protein 1)
- 4933411E06Rik (RIKEN cDNA 4933411E06 gene)
- Acly (ATP citrate lyase)
- Ppp2r2c (protein phosphatase 2, regulatory subunit B, gamma)
- E2f5 (E2F transcription factor 5)
- Mir9-2hg (Mir9-2 host gene)
- 6230414M07Rik (RIKEN cDNA 6230414M07 gene)
- 2310058F05Rik (RIKEN cDNA 2310058F05 gene)
- Ppfia2 (protein tyrosine phosphatase, receptor type, f polypeptide (PTPRF), interacting protein (liprin), alpha 2)
- 4833417J16Rik (RIKEN cDNA 4833417J16 gene)
- Hecw2 (HECT, C2 and WW domain containing E3 ubiquitin protein ligase 2)
- Cimip2a (ciliary microtubule inner protein 2A)
- Tal1 (T cell acute lymphocytic leukemia 1)
- 4933429K18Rik (RIKEN cDNA 4933429K18 gene)
- Rab6b (RAB6B, member RAS oncogene family)
- Itga1 (integrin alpha 1)
- Tyrp1 (tyrosinase-related protein 1)
- 9130230N09Rik (RIKEN cDNA 9130230N09 gene)
- Odam (odontogenic, ameloblast asssociated)
- Tcstv1a (2 cell stage variable group member 1A)
- G6pc2 (glucose-6-phosphatase, catalytic, 2)
- 1700049E17Rik1 (RIKEN cDNA 1700049E17 gene, gene 1)
- C87115 (expressed sequence C87115)
- Akr1c12 (aldo-keto reductase family 1, member C12)
- Zkscan4 (zinc finger with KRAB and SCAN domains 4)
- 5730507A11Rik (RIKEN cDNA 5730507A11 gene)
- Ezr (ezrin)
- 5830435N06Rik (RIKEN cDNA 5830435N06 gene)
- 4930540M05Rik (RIKEN cDNA 4930540M05 gene)
- Usp53 (ubiquitin specific peptidase 53)
- Plaa (phospholipase A2, activating protein)
- Zfp68 (zinc finger protein 68)
- Tcstv3 (2 cell stage variable group member 3)
- 2900046D03Rik (RIKEN cDNA 2900046D03 gene)
- Zfp607b (zinc finger protein 607B)
- Crhbp (corticotropin releasing hormone binding protein)
- Nrip1 (nuclear receptor interacting protein 1)
- Usp17la (ubiquitin specific peptidase 17-like A)
- Uty (ubiquitously transcribed tetratricopeptide repeat containing, Y-linked)
- Fignl1 (fidgetin-like 1)
- Ddx1 (DEAD box helicase 1)
- C81072 (expressed sequence C81072)
- Arg2 (arginase type II)
- Rbms3 (RNA binding motif, single stranded interacting protein)
- 4930466F19Rik (RIKEN cDNA 4930466F19 gene)
- Nek6 (NIMA (never in mitosis gene a)-related expressed kinase 6)
- Zc3h6 (zinc finger CCCH type containing 6)
- 9530046B11Rik (RIKEN cDNA 9530046B11 gene)
- Syt1 (synaptotagmin I)
- Dlx2 (distal-less homeobox 2)
- Hspe1 (heat shock protein 1 (chaperonin 10))
- Gjb6 (gap junction protein, beta 6)
- Cysltr2 (cysteinyl leukotriene receptor 2)
- Trf (transferrin)
- Igsf23 (immunoglobulin superfamily, member 23)
- Dmbx1 (diencephalon/mesencephalon homeobox 1)
- Scn3a (sodium channel, voltage-gated, type III, alpha)
- Samhd1 (SAM domain and HD domain, 1)
- 4933406G16Rik (RIKEN cDNA 4933406G16 gene)
- C030011G24Rik (RIKEN cDNA C030011G24 gene)
- Sema5a (sema domain, seven thrombospondin repeats (type 1 and type 1-like), transmembrane domain (TM) and short cytoplasmic domain, (semaphorin) 5A)
- Tmem43 (transmembrane protein 43)
- Gng12 (guanine nucleotide binding protein (G protein), gamma 12)
- Rasl2-9 (RAS-like, family 2, locus 9)
- Scn2b (sodium channel, voltage-gated, type II, beta)
- Ptgs1 (prostaglandin-endoperoxide synthase 1)
- Klhl14 (kelch-like 14)
- Zfx (zinc finger protein X-linked)
- Ccdc146 (coiled-coil domain containing 146)
- Tbca (tubulin cofactor A)
- Nsun3 (NOL1/NOP2/Sun domain family member 3)
- Nav3 (neuron navigator 3)
- Dclk1 (doublecortin-like kinase 1)
- Rab3il1 (RAB3A interacting protein (rabin3)-like 1)
- AV249152
- Hcfc2 (host cell factor C2)
- Urml (up-regulated in Myc liver)
- Il7 (interleukin 7)
- Tac4 (tachykinin 4)
- Ccne2 (cyclin E2)
- Aldh2 (aldehyde dehydrogenase 2, mitochondrial)
- Stt3a (STT3, subunit of the oligosaccharyltransferase complex, homolog A (S. cerevisiae))
- Fkbp1a (FK506 binding protein 1a)
- Ears2 (glutamyl-tRNA synthetase 2, mitochondrial)
- Cd84 (CD84 antigen)

Study: PMID:19618472
